Set: GOMF_RIBONUCLEASE_P_RNA_BINDING
Species: Mus musculus
Database: MSigDB 2026.2.Mm, GO molecular function
Description: ribonuclease P RNA binding
Exact source: GO:0033204

Members (10):
- Pop1 (processing of precursor 1, ribonuclease P/MRP family, (S. cerevisiae))
- Pop4 (processing of precursor 4, ribonuclease P/MRP family, (S. cerevisiae))
- Pop5 (processing of precursor 5, ribonuclease P/MRP family (S. cerevisiae))
- Pop7 (processing of precursor 7, ribonuclease P family, (S. cerevisiae))
- Rpp14 (ribonuclease P 14 subunit)
- Rpp21 (ribonuclease P 21 subunit)
- Rpp25 (ribonuclease P/MRP 25 subunit)
- Rpp30 (ribonuclease P/MRP 30 subunit)
- Rpp38 (ribonuclease P/MRP 38 subunit)
- Rpp40 (ribonuclease P 40 subunit)
